Organism: Homo sapiens
Source: Harmonizome dataset HPO Gene-Disease Associations
Set type: phenotype
Association: gene-phenotype associations by mapping disease genes to disease phenotypes
Measurement: association by data aggregation

Genes (13):
COL3A1, EFTUD2, FERMT1, GBA1, HSPG2, MYH3, MYH8, POLR1C, POLR1D, RIPK4, SF3B4, TCOF1, TPM2

Gene list: trismus
Limitation in the ability to open the mouth. (Human Phenotype Ontology, HP_0000211)
Link: http://compbio.charite.de/hpoweb/showterm?id=HP:0000211
